regulation of Golgi to plasma membrane protein transport
Macaca mulatta, Gene Ontology annotations

Any process that modulates the frequency, rate or extent of the transport of proteins from the Golgi to the plasma membrane.

Identifier: GO:0042996
Parent terms: is a regulation of protein transport; is a regulation of vesicle-mediated transport; is a regulation of protein localization to plasma membrane
Regulates: regulates Golgi to plasma membrane protein transport
Child terms with annotated genes: negative regulation of Golgi to plasma membrane protein transport (5); positive regulation of Golgi to plasma membrane protein transport (5)
Aspect: biological process
Evidence codes: IBA biological aspect of ancestor

Genes annotated directly (1):
- VAMP4 (vesicle associated membrane protein 4): involved in, IBA

Further genes annotated to more specific terms (10):
CLN3, LYPLA1, RACK1, ATP2C1, LYPLAL1, CNST, ACSL3, CSK, PKDCC, A0A5F8AN00
